compensatory
Homo sapiens, Harmonizome dataset GeneRIF Biological Term Annotations

Set type: biological term
Association: gene-biological term associations from literature-supported statements describing functions of genes
Measurement: association by literature curation

Genes (152):
SOD2, LEP, FOXO1, MAT2B, GH1, GRN, NFE2L1, AKT1, H19, GRK2, ADIPOQ, GCK, CXCL10, RBL2, CAPN1, ADA, EIF4E, MSH2, CX3CL1, NAMPT, GAD1, PLIN1, PPARG, CD4, GHSR,
CAPN3, PTGIR, TDP1, PRDX2, AHSP, ABCB1, NOS3, KIR3DL1, TGFB2, EBAG9, HLA-B, IL7R, IL1RN, MIR665, SDC2, HTR2A, STS, KL, DKK1, TP53, PLSCR1, FGF19, SDC4, NR3C1, TGFB1,
FGF23, CXCR4, MIR494, MLH1, CARD11, CXCL8, GSK3B, DPP9, CRTC2, ELAVL1, OPRM1, CAPN2, RBL1, MTERF1, PHLPP1, RAB27A, HIF1A, IGF1, SCN5A, HTR1A, TGM2, SERPINA12, PARK7, CNR2, FGF2,
CX3CR1, PSEN2, CXCR3, NOS1, SNCA, VEGFA, C3, IL7, ESR1, TNF, CHUK, EPAS1, ANXA2, APOE, GHRL, HSD11B1, ALDH1A1, SERPINF1, NTRK2, FN1, KIR2DL3, PON1, CDKAL1, DTNBP1, KCNJ11,
TXNIP, IL11, CNR1, HGD, PON2, DRD2, IKBKB, DCN, IDO1, SYP, APP, TGFA, MECP2, TP63, HCRT, CD55, DYSF, KEL, VDR, PLCE1, AGO2, KIF21A, TNFRSF11B, SLC1A2, DPP8,
MTOR, SMN1, UBQLN4, MLNR, ACE2, NGF, ABCC2, HSD17B1, ADD1, RGS2, THOP1, UTRN, ADIPOR2, TNFSF11, SOD1, NOS2, CCND1, GHR, HMOX1, CTCF, ADIPOR1, SIRT1, ADM, SYTL2, CCR5,
FCGR2A, FGF21
